# pleura

Organism: Mus musculus
Source: Alliance of Genome Resources curated wild-type expression
Aspect: anatomical structure

Genes expressed here (40):
- 6720475J19Rik (RIKEN cDNA 6720475J19 gene): (TS23, RNA in situ) PMID:21267068
- Abr (active BCR-related gene): (TS23, RNA in situ) PMID:21267068
- Adamtsl5 (ADAMTS-like 5): (TS25, immunohistochemistry) PMID:23010571
- Aldh1a2 (aldehyde dehydrogenase family 1, subfamily A2): (TS20, RNA in situ) PMID:9106168; (TS22, RNA in situ) PMID:9106168; 3 more
- Bmpr1b (bone morphogenetic protein receptor, type 1B): (TS20, RNA in situ) PMID:7750489
- Cd2ap (CD2-associated protein): (TS19, immunohistochemistry) PMID:18177421
- Ceacam1 (CEA cell adhesion molecule 1): (TS23, immunohistochemistry) PMID:8896983
- Col6a6 (collagen, type VI, alpha 6): (TS25, immunohistochemistry) PMID:24563484
- Colec12 (collectin sub-family member 12): (TS23, RNA in situ) PMID:21267068
- Cxadr (coxsackie virus and adenovirus receptor): (TS23, RNA in situ) PMID:21267068
- Dcn (decorin): (TS24, RNA in situ) PMID:7961765
- Dpp4 (dipeptidylpeptidase 4): (TS23, RNA in situ) PMID:21267068
- Fap (fibroblast activation protein): (TS23, RNA in situ) PMID:21267068
- Fbln2 (fibulin 2): (TS23, RNA in situ) PMID:21267068
- Fgf9 (fibroblast growth factor 9): (TS19, RNA in situ) PMID:10518547; (TS20, RNA in situ) PMID:10474167; 2 more
- Fmo2 (flavin containing monooxygenase 2): (TS23, RNA in situ) PMID:21267068
- Fmod (fibromodulin): (TS23, RNA in situ) PMID:21267068
- Fras1 (Fraser extracellular matrix complex subunit 1): (TS23, RNA in situ) PMID:21267068
- Gal (galanin and GMAP prepropeptide): (TS21, immunohistochemistry) PMID:19263439
- Gata6 (GATA binding protein 6): (TS23, RNA in situ) PMID:21267068
- Krt19 (keratin 19): (TS23, RNA in situ) PMID:21267068
- Mgp (matrix Gla protein): (TS22, RNA in situ) PMID:7754814
- Msln (mesothelin): (TS26, immunohistochemistry) PMID:40362566; (TS27, immunohistochemistry) PMID:40362566; 1 more
- Muc16 (mucin 16): (TS23, RNA in situ) PMID:21267068; (TS24, RNA in situ) PMID:18637025
- Nherf1 (NHERF family PDZ scaffold protein 1): (TS23, RNA in situ) PMID:21267068
- Nnat (neuronatin): (TS23, RNA in situ) PMID:21267068
- Pkdcc (protein kinase domain containing, cytoplasmic): (TS21, knock-in reporter) PMID:19465597; (TS22, knock-in reporter) PMID:19465597; 2 more
- Plscr2 (phospholipid scramblase 2): (TS23, RNA in situ) PMID:21267068
- Podxl (podocalyxin-like): (TS26, immunohistochemistry) PMID:31624071; (TS19, immunohistochemistry) PMID:31624071
- Rdh10 (retinol dehydrogenase 10 (all-trans)): (TS22, RNA in situ) PMID:17849458; (TS20, RNA in situ) PMID:17849458; 1 more
- Sned1 (sushi, nidogen and EGF-like domains 1): (TS22, RNA in situ) PMID:15162516; (TS25, RNA in situ) PMID:15162516
- Tgfb3 (transforming growth factor, beta 3): (TS19, RNA in situ) PMID:11677049
- Tgfbi (transforming growth factor, beta induced): (TS25, RNA in situ) PMID:10913330
- Tgm2 (transglutaminase 2, C polypeptide): (TS23, RNA in situ) PMID:21267068
- Thbd (thrombomodulin): (TS28, immunohistochemistry) PMID:28306049; (TS23, immunohistochemistry) PMID:28306049
- Timp2 (tissue inhibitor of metalloproteinase 2): (TS23, RNA in situ) PMID:9285822; (TS28, RNA in situ) PMID:9285822
- Upk1b (uroplakin 1B): (TS23, RNA in situ) PMID:21267068
- Upk3b (uroplakin 3B): (TS20, RNA in situ) PMID:25389758; (TS22, RNA in situ) PMID:25389758; 1 more
- Vsnl1 (visinin-like 1): (TS21, RNA in situ) PMID:22138150; (TS21, immunohistochemistry) PMID:22138150
- Wt1 (WT1 transcription factor): (TS19, immunohistochemistry) PMID:31624071; (TS26, immunohistochemistry) PMID:31624071

Further genes annotated to more specific terms (16):
- Agrn (agrin)
- Calb2 (calbindin 2)
- Frem1 (Fras1 related extracellular matrix protein 1)
- Frem2 (Fras1 related extracellular matrix protein 2)
- Frem3 (Fras1 related extracellular matrix protein 3)
- Gata4 (GATA binding protein 4)
- Hgf (hepatocyte growth factor)
- Igfbp5 (insulin-like growth factor binding protein 5)
- Lrp1 (low density lipoprotein receptor-related protein 1)
- Lrpap1 (low density lipoprotein receptor-related protein associated protein 1)
- Ltbp1 (latent transforming growth factor beta binding protein 1)
- Nid1 (nidogen 1)
- Plagl1 (pleiomorphic adenoma gene-like 1)
- Serpinb2 (serine (or cysteine) peptidase inhibitor, clade B, member 2)
- Sulf1 (sulfatase 1)
- Thbs2 (thrombospondin 2)

Identifier: EMAPA:16775
Synonyms: pleural mesothelium
Parent terms: is a mesothelium; part of pleural component
Child terms with annotated genes: parietal pleura (8); visceral pleura (22)
